Organism: Caenorhabditis elegans
Source: WormBase anatomy annotations
Further genes annotated only to more specific terms: 8631

Genes expressed here (61):
- ccr-4 (poly(A)-specific ribonuclease): WBPaper00043886
- cdc-25.3 (M-phase inducer phosphatase cdc-25.3): WBPaper00051389
- cdc-25.4 (M-phase inducer phosphatase): WBPaper00050301
- chpf-2 (EF-hand domain-containing protein): WBPaper00048801
- clec-199 (C-type lectin domain-containing protein): WBPaper00050231
- clec-64 (VWFA domain-containing protein): WBPaper00050231
- comp-1 (Protein kinase domain-containing protein): WBPaper00046562
- comt-4 (O-methyltransferase): WBPaper00062565
- crh-1 (CREB homolog crh-1): WBPaper00005563
- cylc-2 (Lipoprotein): WBPaper00060373
- daf-16 (Forkhead box protein O): WBPaper00053763
- eol-1 (Decapping nuclease): WBPaper00045830
- fkh-6 (Forkhead transcription factor fkh-6): WBPaper00055988
- flp-3 (TPLGTMRF-amide): WBPaper00061871
- frpr-16 (G-protein coupled receptors family 1 profile domain-containing protein): WBPaper00061871
- glb-26 (Globin-like protein 26): WBPaper00041849
- glp-1 (glp-1/Notch intracellular domain): WBPaper00059834
- goa-1 (Guanine nucleotide-binding protein G(o) subunit alpha): WBPaper00059182
- gskl-1 (Protein kinase domain-containing protein;Putative serine/threonine-protein kinase gskl-1): WBPaper00064117
- gskl-2 (Protein kinase domain-containing protein): WBPaper00064117
- his-70 (Histone H3.3-like type 1): WBPaper00054191
- his-72 (Histone H3.3 type 2): WBPaper00054191
- his-74 (Histone H3.3-like type 2): WBPaper00054191
- ins-39 (INSulin related): WBPaper00066807
- lep-5 (ncRNA): WBPaper00056551
- let-711 (CCR4-NOT transcription complex subunit let-711): WBPaper00043886
- lin-41 (Protein lin-41): WBPaper00045803
- lnkn-1 (Protein linkin): WBPaper00046064
- mapk-15 (Mitogen-activated protein kinase 15): WBPaper00051560
- met-2 (Histone-lysine N-methyltransferase met-2): WBPaper00056269
- nlp-17 (Neuropeptide-Like Protein): WBPaper00065568
- nmr-1 (LITAF domain-containing protein): WBPaper00064660
- npr-10 (G-protein coupled receptors family 1 profile domain-containing protein): WBPaper00061871
- npr-28 (G-protein coupled receptors family 1 profile domain-containing protein): WBPaper00053333
- octr-1 (G-protein coupled receptors family 1 profile domain-containing protein): WBPaper00056593
- odr-10 (Serpentine receptor class r-10): WBPaper00046145; WBPaper00060018
- pck-1 (Phosphoenolpyruvate carboxykinase): WBPaper00059520 | partial, WBPaper00059520
- pck-2 (Phosphoenolpyruvate carboxykinase): WBPaper00059520
- plp-1 (Transcriptional activator plp-1): WBPaper00060526
- rab-28 (Ras-related protein Rab-28): WBPaper00059362
- ser-3 (G-protein coupled receptors family 1 profile domain-containing protein): WBPaper00056593
- ser-6 (G-protein coupled receptors family 1 profile domain-containing protein): WBPaper00056593
- sex-1 (Steroid hormone receptor family member cnr14): WBPaper00055608
- sid-2 (Systemic RNA interference defective protein 2): WBPaper00062669
- sma-3 (Dwarfin sma-3): WBPaper00038232
- smrc-1 (SWI/SNF-related matrix-associated actin-dependent regulator of chromatin subfamily A-like protein 1 homolog): WBPaper00056269
- spe-18 (Prion-like-(Q/N-rich)-domain-bearing protein): WBPaper00061034
- spe-44 (Transcription regulator spe-44): WBPaper00041071
- srd-1 (Serpentine receptor class delta-1): WBPaper00056274
- tmc-1 (Transmembrane channel-like protein 1): WBPaper00064660
- tph-1 (Biopterin-dependent aromatic amino acid hydroxylase family profile domain-containing protein): WBPaper00055112
- tra-1 (Sex-determining transformer protein 1): WBPaper00053702; WBPaper00055981; WBPaper00060018
- trx-1 (Thioredoxin-1): WBPaper00056530
- ttll-11 (Tubulin polyglutamylase ttll-11): WBPaper00053343
- unc-6 (Netrin unc-6): WBPaper00053702
- vbh-1 (RNA helicase): WBPaper00031012
- vglu-2 (Major facilitator superfamily (MFS) profile domain-containing protein): WBPaper00058928
- vit-2 (Vitellogenin-2): WBPaper00000808; WBPaper00003452
- wago-4 (Argonaute protein wago-4): WBPaper00054570; WBPaper00065028
- wee-1.3 (Membrane-associated tyrosine- and threonine-specific cdc2-inhibitory kinase wee-1.3): WBPaper00045850
- ztf-7 (Zinc finger protein ztf-7): WBPaper00041419

Genes expressed here: WBPaper00065028 (18):
- alg-1 (Protein argonaute-1)
- alg-2 (Protein argonaute-1)
- alg-3 (Argonaute (plant)-Like Gene)
- alg-4 (Putative protein tag-76)
- alg-5 (Protein argonaute-2)
- csr-1 (Piwi domain-containing protein)
- ergo-1 (Piwi domain-containing protein;Piwi-like protein ergo-1)
- hrde-1 (Argonaute protein hrde-1)
- nrde-3 (Nuclear RNAi defective-3 protein)
- ppw-1 (Piwi domain-containing protein)
- ppw-2 (Piwi domain-containing protein)
- prg-1 (Piwi-like protein 1)
- rde-1 (Piwi domain-containing protein)
- sago-1 (Piwi-like protein)
- sago-2 (Piwi domain-containing protein)
- vsra-1 (Piwi domain-containing protein)
- wago-1 (Argonaute protein wago-1)
- wago-10 (PAZ domain-containing protein)

Genes expressed here: WBPaper00000808 (5):
vit-1, vit-3, vit-4, vit-5, vit-6

Structure: hermaphrodite
Multi-cellular organism that can produce both male and female gametes.
Identifier: WBbt:0007849
Parent terms: is a organism
Child terms with annotated genes: hermaphrodite-specific (8680)
